# mitotic domain 6

Organism: Drosophila melanogaster
Source: Alliance of Genome Resources curated wild-type expression

Bilaterally paired mitotic domain predominantly lying on the dorsolateral surface of the embryo, just posterior to the cephalic fold. The domain's anterior margin lies inside the cephalic fold, on its posterior face.

Genes expressed here (2):
- His3: (embryonic stage 8, protein expression) PMID:15355790; (embryonic stage 8, RNA in situ) PMID:15355790; 1 more
- mod (modulo): (embryonic stage 9, immunohistochemistry) PMID:1425581; (embryonic stage 10, immunohistochemistry) PMID:1425581; 1 more

Identifier: FBbt:00000065
Synonyms: mitotic domain delta14-6
Parent terms: is a mitotic domain; part of stage 8 embryo
